Organism: Homo sapiens
Source: Alliance of Genome Resources disease annotations
Evidence codes: IAGP association of genotype and phenotype

Associated genes (1):
- ADCY6 (adenylate cyclase 6): implicated, IAGP

Disease: lethal congenital contracture syndrome 8
A lethal congenital contracture syndrome characterized by congenital distal joint contractures, reduced fetal movements, and severe motor paralysis leading to death early in the neonatal period that has material basis in homozygous or compound heterozygous mutation in the ADCY6 gene on chromosome 12q13.
Identifier: DOID:0061264
Synonyms: ADCY6-RELATED CONDITION; LCCS8
Parent terms: is a lethal congenital contracture syndrome
